TMEM199
Homo sapiens, Enrichr library BioPlex 2017

Set type: proteins that physically interact with the named protein or belong to its complex
Resource: http://bioplex.hms.harvard.edu/

Genes (17):
ATP6AP2, ATP6V0A1, ATP6V0A2, ATP6V0C, ATP6V0D1, ATP6V0D2, ATP6V0E1, CLTCL1, ECPAS, KIAA2013, MUC1, PCDHGA5, PLXDC2, TMEM259, TSPAN17, VMA21, VMA22
